Gene set: PMC4330385-supp Gkv024 nar-03005-x-2014-File010.pdf-93-IRF7 IRF7
Species: Homo sapiens
Database: Enrichr library Rummagene transcription factors
Study: PMC4330385
Set type: gene sets mined from supplementary tables of open-access papers
Resource: https://rummagene.com/

Genes (14):
- TNNT3 (troponin T3, fast skeletal type)
- TOLLIP (toll interacting protein)
- MUC6 (mucin 6, oligomeric mucus/gel-forming (gene/pseudogene))
- TRPM5 (transient receptor potential cation channel subfamily M member 5)
- CD81 (CD81 molecule)
- MUC5B (mucin 5B, oligomeric mucus/gel-forming)
- DEAF1 (DEAF1 transcription factor)
- CDHR5 (cadherin related family member 5)
- MOB2 (MOB kinase activator 2)
- IRF7 (interferon regulatory factor 7)
- MUC2 (mucin 2, oligomeric mucus/gel-forming)
- GATD1 (glutamine amidotransferase class 1 domain containing 1)
- MRPL23 (mitochondrial ribosomal protein L23)
- BRSK2 (BR serine/threonine kinase 2)
